# ZNF90 (zinc finger protein 90)

Organism: Homo sapiens
Source: ChEA3 tissue library, fibroblast
Content: genes co-expressed with the factor in samples of this tissue

Co-expressed genes (300):
ATF7IP2 ZNF850 RNF125 CTRC ELMOD1 ZNF525 NUDT17 SMIM31 CDHR4 CYP4F8 MCM8 ZNF791 FBXO16 CES4A PRDM7 RP11-1016B18.1 RFX4 NELFA NWD1 RP11-234A1.1 RNF212 SCNN1A CTD-2651B20.5 RP11-341N2.5 RPL31P12
PPATP1 SACK1F RP11-90H3.1 PIPOX PCSK2 INAVA RPL34P31 LGSN NANOG INSL4 RPL10P5 ZNF114 CHST12 FLT3LG CD200 RCSD1 TFAP4 SLC2A5 PIF1 CEACAM8 FNBP1P1 SLC52A1 SYCE1L FGF13 ZNF8
IZUMO2 GRIN3B PRKX SEC14L6 RP11-77H9.1 CORO2A ADD2 ZFP14 BNIPL GABRB3 ARID4A ARID3B MAP1LC3C FAM27D1 MAP3K13 ZNF431 PRSS27 LYPD5 CECR2 CA5A FAM124A EBPL RPAIN HLA-DOA SIM2
ZNF154 CHST6 TLCD3B SLC15A1 WNK3 ZNF876P QSER1 MYOZ3 ACBD7 RIMS2 ZNF724 ZNF714 ARFGEF3 ENY2 IGHVII-28-2 ATP1A4 SALL4 ZNF567 PLEKHH1 RP11-270M14.1 AF111168.1 COX7C BDH1 ADCY2 EMC3-AS1
USP28 ZGRF1 MYO5C ZBTB3 DNAH3 AC026248.1 ILDR1 RAB11FIP4 GALNT17 RPL23 ELAVL2 LA16C-431H6.6 GCNT2 ZNF826P ATAD5 SLC19A3 FBXO25 ATCAY JARID2 TET1 SLC60A1 FRMPD1 ARHGAP8 RASL10B ZNF121
GLB1L3 RP11-310N16.1 VASH2 GRK3 CXADR OLA1P3 FZD3 ESRP1 TRIM71 IREB2 TESMIN DMAC2L ZRANB3 SEMA6A DBR1 CYP1A2 CRIPTO XDH MS4A10 RP11-791G16.2 SDS RDH13 CCDC141 LIN28A RP11-497H16.7
DHTKD1 FFAR4 SGSM1 LIN28B TTPA ACVR2B ADGRV1 E2F5 ZFP42 PLA2G4D NOS1 BBIP1 CATSPERG TBX6 PCDH11X GNG4 PIGR RP11-313J2.1 FAM169A RGMA LY9 GTF2IP1 TNFRSF1B CA14 TRIM73
STRBP ATP5MF F11R ZNF738 RBM47 ZNF793 RP11-480I12.9 FCAR IL17RD FAM117A TMEM145 PRPF4 L1TD1 CMB9-22P13.1 FUT1 CTD-2521M24.4 CCDC88C RP11-390M11.1 ACAP1 TOMM7 SYNE4 USP44 FAM229A TUNAR LCK
ZNRF1 ADRA1A ZNF681 KLK2 RFFL JRK ZNF788P GRID2 COL9A1 LILRB1 ZNF519 CEP68 LINC02210 RP11-255H23.2 AMER1 FFAR2 POU2F1 FGFR2 PCDHA5 CCNJL FLJ42102 GREB1 ABHD18 CRIP3 KNOP1
PIM2 TSEN54 ZDHHC4 PREX2 MPV17L LYZ IGF2BP1 INPP5B DNASE1L3 AASS PDE1B LCA5L GRHL1 CYP4F3 GPC2 TNPO3 TRIM24 ANAPC16 CCNB1IP1 SPATA6L ACTL11P TUBB2B KDM2B PLCXD1 LLGL2
PATJ USP9YP4 NLRP2 FHIP1A CASP16P CALN1 ZIM3 ZNF764 P2RY1 FHDC1 PRKCQ HCAR1 AC111200.2 ABC7-42404400C24.1 SPN PTP4A2 ZNF808 MRPL48 ZNF682 SOX7 TSSC2 NLRP12 ZNF814 ZNF257 RP11-208P4.1
CHD7 FRRS1L PLEKHG4B KLKB1 HNRNPA1P67 CAMKMT ZNF20 SYNE2 KDF1 YBX1P3 SNRPN PPARGC1B B3GNT6 CALB1 VWA5B1 BICDL1 IQGAP2 ZSCAN25 SALL2 ZNF43 HECW1 DHODH CHEK1 MAP3K9 LRRC8B
